negative regulation of protein catabolic process (GO:0042177)
Mus musculus, miEAA, GO Annotations indirect mature

microRNAs (83):
mmu-miR-23b-3p, mmu-miR-291b-3p, mmu-miR-425-5p, mmu-miR-466j, mmu-miR-298-5p, mmu-miR-340-5p, mmu-miR-5107-5p, mmu-miR-34b-5p, mmu-miR-344e-3p, mmu-miR-433-3p, mmu-miR-124-3p, mmu-miR-876-5p, mmu-let-7b-5p, mmu-miR-449c-5p, mmu-miR-27b-3p, mmu-miR-344d-3p, mmu-miR-146a-5p, mmu-miR-15b-5p, mmu-miR-706, mmu-miR-26a-5p, mmu-miR-9-5p, mmu-miR-1905, mmu-miR-27a-3p, mmu-miR-466l-5p, mmu-miR-669a-3p,
mmu-miR-96-3p, mmu-miR-136-5p, mmu-miR-449b, mmu-miR-126a-5p, mmu-miR-24-3p, mmu-miR-466d-5p, mmu-miR-301b-3p, mmu-miR-541-5p, mmu-miR-669o-3p, mmu-miR-34c-5p, mmu-miR-362-5p, mmu-miR-3473c, mmu-miR-3089-5p, mmu-miR-466i-5p, mmu-miR-449a-5p, mmu-miR-181a-5p, mmu-miR-15a-5p, mmu-miR-34a-5p, mmu-miR-30a-5p, mmu-miR-466h-5p, mmu-miR-149-5p, mmu-miR-146b-5p, mmu-miR-7b-5p, mmu-miR-16-5p, mmu-miR-1195,
mmu-miR-324-3p, mmu-miR-709, mmu-miR-669a-3-3p, mmu-miR-297a-5p, mmu-miR-3473d, mmu-miR-122-5p, mmu-miR-19b-3p, mmu-miR-129-5p, mmu-miR-5101, mmu-miR-669n, mmu-miR-140-5p, mmu-miR-410-3p, mmu-miR-1946a, mmu-miR-3084-3p, mmu-miR-30c-5p, mmu-miR-210-3p, mmu-miR-30e-5p, mmu-miR-3088-3p, mmu-miR-546, mmu-miR-466k, mmu-miR-1912-3p, mmu-miR-804, mmu-miR-674-5p, mmu-miR-3093-5p, mmu-miR-17-5p,
mmu-miR-466m-5p, mmu-miR-669c-5p, mmu-miR-466n-5p, mmu-miR-23b-5p, mmu-miR-5135, mmu-miR-223-3p, mmu-miR-669m-5p, mmu-miR-665-3p
